ERF2 (AT5G47220)
Arabidopsis thaliana, AGRIS AtRegNet

Confirmed direct targets, PMID 25533953 (3):
PAL4, CCR1, IRX6
